opisthorchiasis
Mus musculus, Alliance of Genome Resources disease annotations

A parasitic helminthiasis infectious disease that involves parasitic infection of the liver, pancreas and gall bladder by Opisthorchis viverrini or Opisthorchis felineus. The symptoms include dyspepsia, abdominal pain, diarrhea, constipation, hepatomegaly, cholangitis, cholecystitis, and cholangiocarcinoma.

Identifier: DOID:13768
Synonyms: infection by Opisthorchis; opisthorchiases
Parent terms: is a gallbladder disease; is a pancreas disease; is a liver disease; is a fasciolopsiasis
Evidence codes: IEA electronic annotation

Associated genes (2):
- Mir192 (microRNA 192): marker via orthology, IEA based on MIR192 (Hsa)
- Actr3 (ARP3 actin-related protein 3): implicated via orthology, IEA based on ACTR3 (Hsa)
